Zellweger Leukodystrophy
Rattus norvegicus, Rat Genome Database disease ontology annotations

Identifier: DOID:9006420
Parent terms: is a Zellweger syndrome
Evidence codes: ISO sequence orthology

Genes annotated directly (2):
- Pex1 (peroxisomal biogenesis factor 1): ISO from ClinVar PMID:10447258
- Pex2 (peroxisomal biogenesis factor 2): ISO from ClinVar PMID:25741868
